# XBP1 (X-box binding protein 1)

Organism: Homo sapiens
Source: ChEA3 tissue library, fibroblast
Content: genes co-expressed with the factor in samples of this tissue

Co-expressed genes (300):
PYCR1, PDIA3, KDELR2, GOLPH3, RPN1, TRIB3, ASNS, MAF1, WARS1, GARS1, TGFBI, CEBPG, YARS1, RCN1, P3H1, PRSS23, SURF4, DDIT4, MYDGF, SERPINH1, EIF4EBP1, TMEM165, YIF1A, JTB, TMED3,
PPP4C, P4HA1, RRAGA, ARF5, MARS1, PSAT1, TFG, PRDX4, SHMT2, COPE, MAGED2, COPG1, SPATA2L, SLC3A2, MAGED4B, SPARC, PPIB, MTHFD2, HES4, PTTG1IP, SLC30A5, KCTD15, FASTK, CCN2, DAP,
LMAN2, PDIA6, SLC1A5, NDEL1, IFNGR2, NPTN, LAPTM4A, DDOST, SHARPIN, PCK2, MSC, NRBP1, SLC39A13, MPG, PDIA4, RAB34, TP53I13, SDC2, CNN3, PDLIM7, RABAC1, PHGDH, FHL3, XPOT, RAB32,
MAP1LC3A, ADIPOR1, ALDH18A1, ARL6IP4, DNAJB11, ARF1, SLC1A4, PMAIP1, ACTA2, RELB, NXT1, TSC22D3, TWF2, EIF4A3, HSPA5, TSSC4, KEAP1, CARS1, TSPAN3, TSPO, TNFRSF12A, TMED1, KLHDC3, TMEM43, TMED10,
PFN1, HEY1, CLIC4, MUL1, SLC75A1, TPD52L2, WDR18, SEPHS2, RAB10, AKR7A2, SHISA5, GPAA1, RPS2P5, FADD, SARS1, RAB6A, B4GALT7, HAPLN3, CYC1, PCOLCE, RPL39, SELENOS, BMP1, ANXA5, PJA1,
HSF1, MTCH1, TCEA1, ACTG2, FBXL3, GLT8D1, EFEMP2, RBCK1, HSPA13, HMGN1, GUK1, PRDX5, PGM1, FCGRT, TMUB1, LRRC17, PLD3, AAMP, ABHD16A, DCUN1D5, TMEM115, SMARCB1, POGLUT2, MRPS26, CTHRC1,
ELK1, PLEKHF1, CST3, GALNS, C11orf24, SDF2L1, EXT2, PIGT, FTSJ1, RNASET2, RTL8C, TM9SF2, PTP4A1, ATF3, SLC25A1, SERPINF1, SNX3, DNAJB1, CDC42EP1, SLC39A1, TMED2, GMDS, STX5, FAM174A, P4HB,
ARPC5, ZDHHC1, MRPL37, PYURF, GLB1, RPS2, SARAF, STARD3, C5orf15, TXNDC5, EIF5A, BSG, TXNDC12, TNFSF4, CHCHD2, RNH1, LURAP1L, ELOVL1, JUNB, DEGS1, TBL2, CMPK1, AARS1, ARFIP2, TRPC4AP,
RAB2A, IL17RC, PNMA1, IARS1, TPST1, SIGMAR1, CPQ, KDELR3, NCSTN, SLC38A5, ZNF768, DGCR6L, BOD1, SLC6A9, IMPDH1, PIM3, EMD, IGFBP6, SDHAF1, TMEM147, HEXB, SESN2, CD164, VKORC1, TPRA1,
KCTD5, SHISA4, PNRC2, SDF4, CSRP1, SMYD2, MCRIP1, PRELID1, OVCA2, CD276, NAT9, BAK1, EEF1G, ATP6AP2, HM13, RPL18, DDX49, NIPA2, ISOC2, FPGS, SCYL1, GORASP2, CRTAP, AAGAB, PDF,
YIF1B, RDH14, MPZL1, SCCPDH, PDGFRL, SLC25A3, LGALS3BP, COPZ1, STK17A, SRSF9, YBX3, MIF, KRT10, ITM2B, GAA, DNPH1, TES, BARHL2, POSTN, TBC1D10A, ZDHHC16, PGLS, YDJC, SERPINE2, CLTA,
SLC35B2, RAB1A, SLC52A2, WDR45B, MINPP1, SIAH2, CCDC117, RHOC, SEC61A1, ARAF, DESI2, SLC35A4, ZFPL1, APH1A, TNIP2, PLOD3, NDRG1, MGAT2, UBTD1, UBAP1, TNFAIP1, DYNC2I2, GFUS, SELENOM, STRAP
